Organism: Rattus norvegicus
Source: Gene Ontology annotations
Aspect: biological process
Evidence codes: IEA electronic annotation; IEP expression pattern; ISO sequence orthology

Genes annotated directly (14):
- Abcc3 (ATP binding cassette subfamily C member 3): involved in, IEP PMID:17544377
- Abcc4 (ATP binding cassette subfamily C member 4): involved in, IEP PMID:17544377
- Afp (alpha-fetoprotein): involved in, IEP PMID:1711115
- Cpt1a (carnitine palmitoyltransferase 1A): involved in, IEP PMID:31918260
- Cyp1a2 (cytochrome P450, family 1, subfamily a, polypeptide 2): involved in, IEP PMID:19177741
- Cyp2c7 (cytochrome P450, family 2, subfamily c, polypeptide 7): involved in, IEP PMID:1370375
- Ezh1 (enhancer of zeste 1 polycomb repressive complex 2 subunit): acts upstream of or within, ISO | involved in, IEA
- Ezh2 (enhancer of zeste 2 polycomb repressive complex 2 subunit): acts upstream of or within, ISO | involved in, IEA
- Fabp1 (fatty acid binding protein 1): acts upstream of or within, ISO
- Igf2r (insulin-like growth factor 2 receptor): involved in, IEP PMID:9632637
- Kcnn4 (potassium calcium-activated channel subfamily N member 4): involved in, IEP PMID:27354175
- Mapk9 (mitogen-activated protein kinase 9): involved in, IEP PMID:18081878
- Nqo1 (NAD(P)H quinone dehydrogenase 1): involved in, IEP PMID:30483575; IEP PMID:31432116
- Pfn1 (profilin 1): involved in, IEP PMID:8297366

GO term: response to tetrachloromethane
Any process that results in a change in state or activity of a cell or an organism (in terms of movement, secretion, enzyme production, gene expression, etc.) as a result of a tetrachloromethane stimulus.
Identifier: GO:1904772
Synonyms: response to carbon tetrachloride; response to CCL4
Parent terms: is a response to chemical
